Regulator: Tcf21 (transcription factor 21)
Species: Mus musculus
Database: RegNetwork

Targets (6):
Amh, Ar, Hdac1, Pbx1, Pbx3, Tcf3
